Gene set: Fluoxetine
Species: Homo sapiens
Database: Harmonizome dataset CTD Gene-Chemical Interactions
Description: A aromatic ether consisting of 4-trifluoromethylphenol substituted on oxygen by a 3-(methylamino)-1-phenylpropyl group. (Chemical Entities of Biological Interest Ontology, CHEBI_5118)
Link: http://ctdbase.org/detail.go?type=chem&acc=D005473
Set type: chemical
Association: gene-chemical associations by manual literature curation
Measurement: association by literature curation

Genes (114):
CNR1, HTR2B, CDKN1A, SLC6A4, PLA2G4A, EIF4E, KCNA3, VLDLR, FOS, KCNA5, MMP9, DRD3, CYP3A4, HDAC2, CCL2, YWHAZ, L1CAM, TPH2, CYP3A5, IL6, HES1, GFAP, MC4R, HTR2C, SLC22A2,
KCNJ5, NGFR, TNFSF11, CES1, CAMK4, MTOR, NOTCH1, RELA, HES5, ADARB1, PDYN, NR3C1, HBG2, KCNK2, CYP2C19, POMC, EGFR, MAPK1, GRIA2, HRH1, MAPK3, ANXA5, PDE4B, GRIN2A, CD8A,
EEF2, CARTPT, GRIA1, PTGS2, MAPK14, MYC, ARRB2, CYP2D6, CYP2C8, KCNJ6, NOS2, BECN1, CTNNB1, PRKG1, SLC6A3, GSK3B, ITGAM, IFNA1, SMAD1, KCNH2, OXTR, NR3C2, CASP3, GAD2, CCNE1,
FOSB, NTRK2, CCL5, GLO1, HDAC5, CREB1, WNT3A, KCNK10, GJA1, OPRM1, PRL, MBD1, NPY, HTR1A, HTR2A, TNF, S100B, SLC17A7, JAG1, BCL2L1, CCNA2, CYP2C9, PLCB1, CASP7, MECP2,
CDKN1B, DAB1, GRIK2, BDNF, SLC32A1, NFKBIA, CCND1, DBH, CKS1B, DIO3, PPP1R1B, KCNJ3, CXCL10, BCL2
